Transcription factor: NR5A2 (nuclear receptor subfamily 5 group A member 2)
Species: Homo sapiens
Database: ChEA3 tissue library, endocrine glands
Content: genes co-expressed with the factor in samples of this tissue

Co-expressed genes (300):
GABRA3, C2orf81, AC073065.3, ABHD18, UQCRHL, IGHVII-20-3, MAST3, DISP2, CRB1, SOX11, RP11-179A10.2, DCD, TMEM154, MARVELD3, MTND4P35, RP11-628J14.1, ZNF280B, MTRNR2L13, DOCK7, KCNG1, DAAM1, MRPS23, RNF125, L1TD1, FTLP3,
ISCA1P1, PRR23C, F2RL3, TMEM67, SLC13A5, AC069542.1, MIX23, RNFT2, AC104389.1, ZNF333, ADD2, RP11-93O17.2, PLXDC1, CCDC167, CFAP300, SLC24A2, INPP5F, IGHVII-23-1, SIX3, GABRA2, WNK4, RPS20P22, HBBP1, PGBD5, ZC3H8,
TBC1D27P, NEUROD1, NOVA1, RP11-215H18.5, TRAJ60, RP1-207H1.2, MTND4LP12, MCRIP2P2, MTND4LP17, ELK1P1, RP11-138C24.2, RP5-1116H23.1, RP11-419L9.1, SPINT5P, YRDCP3, KRTAP19-9P, RP11-370P15.1, RP11-432M8.7, IGHV3-57, IGHVII-15-1, RP11-216F5.1, TRGJP, HMGB3P16, RP11-140I16.2, RP11-822P1.1,
KRT128P, RP11-242C24.3, RP5-1033K19.2, OR9R1P, RP11-436P7.1, TUBB3P2, DEFT1P, SIGLEC28P, DEFA8P, RP11-11L12.2, RP11-292K15.1, RP5-1046G13.2, RPS27AP14, AC138647.1, RP11-841C19.4, HMGN1P6, CTC-550M4.1, RP11-341G2.3, UBE2V1P7, RP11-802H3.1, MRPS21P7, RP11-492L8.1, GS1-345D13.1, IGHVIII-82, OR7E159P,
SERF1AP1, IMMP1LP2, AC074290.1, AP000350.7, KRTAP3-4P, PIGFP3, RP11-248B24.5, TXNP7, SNRPGP13, FTLP18, AC005609.2, DEFB108D, OR5AC2, PAXBP1P1, PGAM1P13, RCC2P2, RP1-300I2.3, RP11-167H9.1, RP11-350G8.4, RP11-402G3.6, RP11-402P6.6, RP11-432M8.14, RP13-34L8.7, RP13-359K18.1, SLC2A13P1,
RP3-437C15.2, KRTAP8-3P, KRTAP19-4, OR4C50P, RP11-804M7.2, RP11-368E13.1, OR10AG1, RP11-79J24.1, RP11-421B23.2, CH507-254M2.5, RP11-346K17.3, OR4S1, AC009237.6, ARL2BPP7, CTD-2027G2.1, DYNLL1P5, MRPS36P3, PTMAP6, RP11-132E11.3, RP11-380I20.2, RP11-390F10.3, RP11-432L12.1, RPS26P24, RP11-161P17.2, RP11-630H24.4,
RP11-25P11.2, RP4-753D5.3, AC063976.2, AC018865.11, RP5-945F2.1, CDY11P, CTD-2535P7.2, RP11-521F1.1, RP11-524L6.3, RP11-651H2.1, RP11-280K24.6, AC019185.3, RP11-303G3.10, OR2B3, RARRES2P7, RP11-856M7.7, TRAV7, CTD-2011G17.1, AC007274.2, AC008746.9, AC009237.13, AC009494.3, AC013269.5, AC018892.8, AC097499.2,
AL591704.9, CDY12P, CDY13P, CDY14P, CDY23P, CHEK2P4, CUX2P1, DEFB117, FAM8A5P, GS1-115M3.4, H2ACP1, HNRNPDP2, MTND3P24, MTND5P34, MTND6P10, OR10T2, OR52E2, RP11-213L8.1, RP11-25L5.2, RP11-421H10.2, RP11-428G5.6, RP11-434J24.3, RP11-450H5.3, RP11-485B17.3, RP11-512G4.1,
RP11-529A4.10, RP11-776A13.4, RP11-993B23.1, RPL7AP13, RPS28P1, WI2-2221J1.1, ABC12-47043100G14.2, ABC8-43014700C16.1, ABHD17AP7, AC005042.1, AC005626.3, AC005794.1, AC006070.12, AC006133.3, AC006160.8, AC006328.1, AC006335.10, AC006335.6, AC006366.3, AC006390.4, AC006445.1, AC006499.9, AC006989.2, AC007115.3, AC007322.1,
AC007322.5, AC007322.7, AC007742.3, AC007967.2, AC007967.4, AC008622.1, AC008641.1, AC008834.2, AC009121.1, LINC03052, AC009491.2, AC009892.2, AC009947.2, AC009963.4, AC009969.1, AC010086.5, AC010141.6, AC010141.8, AC010154.2, AC010492.4, AC010518.2, AC010518.3, AC011380.1, AC012005.2, AC012306.2,
AC012363.1, AC015818.6, AC016734.1, AC017019.1, AC018902.1, AC022210.1, AC026449.1, AC055866.1, AC063956.1, AC063956.2, AC069499.1, AC073130.2, AC078974.2, AC087499.8, AC087651.1, AC087651.2, AC091304.1, AC092601.1, AC092628.3, AC097463.2, AC098784.1, AC103563.6, AC104581.1, AC105009.1, AC114755.2,
AC126407.1, AC127391.3, AC133104.2, AC137675.1, AF196972.10, AF228730.5, AF254982.2, AL049872.1, AL133475.1, AL135842.1, AL138751.1, AL158839.1, AL162426.1, AL353997.11, AL356135.1, AL645922.1, AP000457.2, AP000567.27, AP001506.1, AP001888.1, AP006294.2, BPY2, BPY2B, BPY2C, BPY2DP
